Organism: Homo sapiens
Source: Probes & Drugs

Targets (9):
- F10 (coagulation factor X): biochemical pActivity 4.85
- F2 (coagulation factor II, thrombin): biochemical pActivity 4.26
- HPN (hepsin): inhibitor; biochemical pActivity 4.4
- PLAT (plasminogen activator, tissue type): biochemical pActivity 4.12
- PLAU (plasminogen activator, urokinase): biochemical pActivity 5.26
- PLG (plasminogen): biochemical pActivity 4.34
- PRSS1 (serine protease 1): biochemical pActivity 4.64
- PRSS2 (serine protease 2): biochemical pActivity 4.64
- PRSS3 (serine protease 3): biochemical pActivity 4.64

Compound: CRA_1144
